cervical epithelium
Homo sapiens, Enrichr library Tissue Protein Expression from ProteomicsDB

Set type: proteins with high abundance in a cell line or tissue by mass spectrometry
Resource: https://www.proteomicsdb.org/

Genes (301):
ABHD12B, ADGRF4, ADTRP, ALOXE3, ALPP, AMIGO3, ANKRD13C, ANKRD63, ANKRD9, ARRDC4, ASB1, ATG16L2, AXIN2, BACH2, BARHL2, BHLHE22, BHLHE23, BMP10, BMP4, BMP5, BNIPL, C11orf71, C12orf56, C12orf76, C1orf220,
C1QL1, CA7, CABP4, CACNA1F, CALHM4, CAPN14, CCDC24, CCNJ, CDKN2D, CDYL2, CEACAM20, CENPL, CFAP77, CHRNA1, CLDN9, CMKLR2, CNGA1, CRY2, CST8, CTAGE1, CXCL16, CYP21A2, CYP4Z1, DIRAS2, DNAAF8,
DNAJC14, DUSP1, DZANK1, EBF3, EDAR, EFCAB11, EVX2, F2RL3, FBXL14, FBXL17, FBXO15, FBXO8, FEM1C, FERRY3, FGF19, FIBCD1, FOXD2, FRMD6-AS1, FXYD6P3, G0S2, GABRA6, GATA1, GFRAL, GHSR, GIN1,
GMCL2, GNAT1, GPR137B, GPR149, GPR156, H2AX, H3-5, HBEGF, HCFC1R1, HERC2P3, HEY1, HTR3C, ICOS, IFFO2, IFI27L2, IFNA10, IFNA2, IFNGR2, IHO1, IL17C, IL24, IL2RB, IL36RN, ILDR1, ILDR2,
IQCJ, IRX4, ITPKC, ITPRIPL1, JDP2, JPH3, KCNA7, KCNG1, KERA, KLF10, KLK14, KLK15, KRT24, KRT38, KRTAP3-2, KRTAP3-3, KRTAP8-1, L3MBTL4, LCN10, LIPM, LNX2, LRRC38, LRRC70, LRRC73, LRRTM2,
LUZP4, LY6G6F, MAGEB6, MAGEF1, MDS2, METTL2A, MFSD6L, MIER2, MMP24, MPL, MR1, NBPF1, NEBL, NFE2L1, NFKBIL1, NLRP3, NLRP5, NPAS1, NXF3, OR10G6, OR10J4, OR10X1, OR2V1, OR4K13, OR51F2,
OR52R1, OR8I2, OVCH2, PARM1, PCDH10, PCDH11Y, PCDHB3, PCDHGB3, PCSK4, PDIK1L, PET117, PEX39, PHETA2, PHF13, PHLDB3, PHTF2, PIP5KL1, PITX2, PLA2G4D, PLCXD2, PLEKHN1, PNLIPRP3, PNPLA3, POU5F2, PPP1R3F,
PPP1R42, PRAME, PRELID2, PRELID3A, PRR7, PRSS22, PRSS50, PRSS57, PVRIG, RAB26, RALGDS, RASGRP4, RBM12B-AS1, RBM48, RGMB, RHEX, RHOBTB1, RIOK3, SACK1A, SAT1, SBK2, SCGB2A2, SCN8A, SEC14L5, SERF1A,
SERHL, SGCZ, SHLD2, SHOX, SHOX2, SKOR1, SLC10A7, SLC16A12, SLC18A3, SLC19A2, SLC22A17, SLC24A4, SLC25A34, SLC28A2, SLC38A12, SLC47A2, SLC4A10, SMOX, SNURFL, SOX14, SP5, SPINDOC, SPRN, SRARP, SRY,
SSX1, SSX2, ST7L, STAC, STK33, SULT6B1, SYT13, SYT9, TAFA1, TAFA2, TAS1R1, TAS2R8, TCF19, TENT5B, TEX26, TFEC, TFPI2, THAP8, TMEM18, TMEM229B, TMEM273, TMEM71, TMEM86A, TMPRSS11A, TMPRSS11E,
TNF, TNFRSF1A, TRAIP, TSPAN32, TTC22, TTTY10, TUBA3E, TUBE1, TUFT1, TYRP1, UBASH3A, UBE2W, USH1G, USP44, VSX1, WSCD2, XRRA1, YPEL1, ZCCHC12, ZFP2, ZFP82, ZFP92, ZNF107, ZNF175, ZNF182,
ZNF264, ZNF300, ZNF320, ZNF347, ZNF404, ZNF44, ZNF471, ZNF488, ZNF519, ZNF526, ZNF577, ZNF581, ZNF606, ZNF610, ZNF667, ZNF684, ZNF695, ZNF717, ZNF77, ZNF776, ZNF839, ZNF865, ZNRF4, ZSCAN16, ZSCAN20,
ZSCAN30
